Relations of Homo sapiens PITPNM2 in MSigDB transcription factor motif sets, through Pathway Commons

PITPNM2 has its expression controlled by ATP12A; OR5I1; PAX4; TLX2; VDR; VSX1.